fatty acid elongation, saturated fatty acid
Saccharomyces cerevisiae S288C, Gene Ontology annotations

Elongation of a saturated fatty acid chain.

Identifier: GO:0019367
Parent terms: is a fatty acid elongation
Aspect: biological process
Evidence codes: IBA biological aspect of ancestor; RCA reviewed computational analysis

Genes annotated directly (3):
- ELO1 (fatty acid elongase ELO1): involved in, IBA
- ELO2 (fatty acid elongase ELO2): involved in, IBA
- ELO3 (fatty acid elongase ELO3): involved in, IBA

Genes annotated directly: involved in, RCA (8):
FAS2, ACC1, MCT1, FAS1, OAR1, CEM1, TES1, HFA1
